Organism: Homo sapiens
Source: ChEA3 tissue library, osteoblast
Content: genes co-expressed with the factor in samples of this tissue

Co-expressed genes (300):
ITGB4 COL4A6 ALOX5AP ISYNA1 LAMP3 LRRC47 HSF1 MDFI DDX11L16 BRSK2 ITM2C COL4A5 AC009133.22 RP11-578F21.10 UBALD1 ZNF579 SH2D3C DDX11L9 EPHA2 CHAT PDE6B STK10 CTD-2544L4.1 KRT8 REEP6
NECTIN2 SPINK5 NIT1 CITED4 TACSTD2 F2RL2 SLC18A3 C2CD4C DYSF TMEM63C CTU1 ANXA3 NKX6-2 DNM1 CLUHP4 SCAND3 GP1BB TGFBR3L FBLL1 SPSB1 ZFP42 CALCR NHERF1 MMP23B ZSWIM4
AP000304.12 ZNF358 PTDSS2 BFSP1 TRIP10 H1-10 TM6SF1 PKP2 LHX8 CDX1 MAP1LC3A IRF2BP1 CLSTN2 CALY USP43 GIPC3 ARAP3 AFAP1L2 PGBD4P8 C1orf87 CACNA1H C11orf71 ACHE CAND2 FOXP4
PMS2P7 TMEM102 PDLIM1 FZD2 FBN2 MMRN1 RP11-728K20.1 KLF16 OGDHL ABCC6P2 SLC4A11 POLRMT PCDHA14 GPR63 RGL2 B4GALNT4 RNASEH1P2 PKIB SINHCAFP1 SYNGR2 NPW TLL1 CDC34 PCDHAC1 RP3-497J21.1
ADAT3 ADAM8 COL9A2 TBX1 RASGRP2 EXOC3L2 SLC7A4 PCDHA12 DCHS2 FBP2 RNASEH1P1 PCDHA7 HES7 ZNF787 RP11-350E12.5 PNMT HOXC12 NIPAL4 PRKCQ DUX4L26 ATP2B3 DDX11L5 AUP1 DLX1 MARK4
RPS3AP25 HIF3A ZNF414 MTA1 DCAKD ST6GAL2 TMEM238 GLP2R MAEA IER5 SLC5A2 RP11-89K11.1 PCDHB2 CABLES1 GOLGA8K TSPAN9 F2R SFRP2 SOWAHB DENND2A CYP2S1 RASL10A MAP4K2 RP11-288C17.1 TJP3
ZNF296 ZNF580 PPIAP13 ADA2 RASA4CP TFAP2B IL31RA C8orf82 RP11-329A14.1 COL18A1 CORO2A TLR9 CERS4 BMS1P13 RP11-599B13.6 ING4 LCN12 RASSF4 PRKAR1B BRAT1 DCAF8L2 HDAC1 TNFSF15 RPL29P33 UNC5CL
GNB5 AMN TRIR KCNK3 EVA1B RP11-326C3.4 YRDCP1 CTB-50E14.5 PCDHA8 TBC1D22B RPS3AP5 UQCRFS1P1 JUND LRRC24 JUP DMD PCDHA5 PEX14 RAB11FIP1 NGRN SPSB3 RGPD1 HBE1 ETNK2 ZNF444
PRICKLE4 TNK1 GCNT2 UQCC1 HES4 MED16 PARP4P2 CYTH2 HACD2 JMJD7 BCAR1 CDC42EP5 TMEM187 TAF6L ZNF467 PPP5C MIA IGF2BP3 NR2F6 PTOV1 ESX1 KIF5A ZCCHC3 SIPA1 AGPAT2
MIR1915HG EBI3 VWA5B2 F12 OBSCN-AS1 ITIH3 SNRPN SHISA5 PML RNASEK-C17orf49 LARGE2 TTYH3 FAR2P4 GPR25 ZNF282 ACOD1 TLE5 EDN2 SFT2D3 MAZ BMS1P9 MIOX EPHX3 TRMT2A CACNA1B
RBCK1 BORCS8-MEF2B OLAH STXBP2 RP11-17M15.2 SPECC1L-ADORA2A PCDHA11 SHC2 POLR3E PCDHA2 NPY1R MPST GLRA4 PEX11G YBX3P1 RP11-137J7.3 RP11-550F7.1 TMEM125 KCNH8 FAHD2B SLC2A4RG LEMD2 SETP3 GPS2P1 CFAP144
MAF1 TIGD5 AL034550.1 SPMIP8 SERPINA5 NAT14 RPL9P25 NME3 POLRMTP1 INAFM1 RRAS AP2A2 RP11-101E3.5 FIZ1 INO80E ATP6V0C TSPAN5 CHST2 RP11-366M4.17 SAP18P2 SGSM3 RPL13 PMF1-BGLAP TSPAN14 SYT16

Transcription factor: TFEB (transcription factor EB)
